# chloroplast thylakoid

Organism: Arabidopsis thaliana
Source: Gene Ontology annotations
Aspect: cellular component
Evidence codes: HDA high-throughput direct assay; IBA biological aspect of ancestor; IDA direct assay; IEA electronic annotation; ISS sequence or structural similarity; NAS non-traceable author statement

Sac-like membranous structures (cisternae) in a chloroplast combined into stacks (grana) and present singly in the stroma (stroma thylakoids or frets) as interconnections between grana. An example of this component is found in Arabidopsis thaliana.

Genes annotated directly (225):
- ndhH: located in, HDA PMID:20061580
- HCF106: located in, HDA PMID:20061580
- OHP2: located in, HDA PMID:20061580
- Tic62: located in, HDA PMID:20061580; IEA
- LHCA2: located in, HDA PMID:20061580
- AT1G12250: is active in, IBA | located in, HDA PMID:20061580
- MFP1: located in, HDA PMID:20061580
- atpA: located in, HDA PMID:20061580
- FLU: located in, HDA PMID:20061580
- CaS: located in, HDA PMID:20061580
- PCB2: located in, HDA PMID:20061580
- PDE149: located in, IDA PMID:24612058
- FTSZ2-1: located in, HDA PMID:20061580
- PSAN (photosystem I reaction center subunit PSI-N, chloroplast, putative / PSI-N, putative (PSAN)): located in, HDA PMID:20061580
- psaB: located in, HDA PMID:20061580
- DEG8: located in, HDA PMID:20061580; IEA
- AT1G67700: located in, HDA PMID:20061580
- ACD1 (Pheophorbide a oxygenase family protein with Rieske 2Fe-2S domain-containing protein): located in, HDA PMID:20061580
- psbH: located in, HDA PMID:20061580
- AT4G27700 (Rhodanese/Cell cycle control phosphatase superfamily protein): located in, HDA PMID:20061580
- AT1G50450: located in, HDA PMID:20061580
- PSBP-2: located in, HDA PMID:20061580; IEA
- PGR7: located in, IDA PMID:22180625
- CLPP5: located in, IDA PMID:11278690; IEA
- AT2G34460: located in, HDA PMID:20061580
- GLDP1: located in, HDA PMID:20061580
- AT1G51110: located in, HDA PMID:20061580; IEA
- rpl14: located in, HDA PMID:20061580
- PSAE-1 (Photosystem I reaction centre subunit IV / PsaE protein): located in, HDA PMID:20061580
- psbA: located in, HDA PMID:20061580
- LTA2: located in, HDA PMID:20061580
- AT4G22240: located in, HDA PMID:20061580
- AT1G64680: located in, HDA PMID:20061580
- CYP38: located in, HDA PMID:20061580
- DHS2: located in, HDA PMID:20061580
- AT3G59780: located in, HDA PMID:20061580
- PETC: located in, HDA PMID:20061580
- rps12-A: located in, HDA PMID:20061580
- CAB1: located in, HDA PMID:20061580
- CHLM: located in, HDA PMID:20061580
- AT5G13030: located in, IDA PMID:29576081
- AT1G29670: located in, HDA PMID:20061580
- POR C: located in, HDA PMID:20061580
- HCF244: located in, HDA PMID:20061580; IDA PMID:23027666
- NPQ1: located in, HDA PMID:20061580
- HTB4 (Histone superfamily protein): located in, HDA PMID:20061580
- FIB: located in, HDA PMID:20061580; IEA
- HBP5: located in, HDA PMID:20061580
- atpF: located in, HDA PMID:20061580
- PTAC16: located in, HDA PMID:20061580
- PSAD-1: located in, HDA PMID:20061580
- G4: located in, HDA PMID:20061580
- AT3G26070: located in, HDA PMID:20061580; IEA
- AT3G61870: located in, HDA PMID:20061580
- TROL: located in, HDA PMID:20061580
- PSAD-2 (photosystem I subunit D-2): located in, HDA PMID:20061580
- PSB27: located in, HDA PMID:20061580
- RPS17: located in, HDA PMID:20061580
- PSB29: located in, HDA PMID:20061580; ISS PMID:16155179
- CLPR1: located in, IDA PMID:10427773
- AT5G03880: located in, HDA PMID:20061580
- NAGK: located in, HDA PMID:20061580
- CRD1: located in, HDA PMID:20061580
- petA: located in, HDA PMID:20061580
- HCF136: located in, HDA PMID:20061580
- PORB (protochlorophyllide oxidoreductase B): located in, HDA PMID:20061580
- AT1G56500: located in, HDA PMID:20061580
- PTAC6 (plastid transcriptionally active 6): located in, IDA PMID:35328480; IEA
- AT2G42220: located in, HDA PMID:20061580
- PSAK: located in, HDA PMID:20061580
- CLPP6: located in, IDA PMID:11278690; IEA
- PSAF: located in, HDA PMID:20061580
- PnsB2: located in, IDA PMID:18785996; HDA PMID:20061580
- LQY1: located in, IDA PMID:21586683
- HCF164: located in, IDA PMID:19259774
- LHCA4: located in, HDA PMID:20061580
- AT5G48220 (Aldolase-type TIM barrel family protein): located in, HDA PMID:20061580
- psaC: located in, HDA PMID:20061580
- AT2G37230: located in, HDA PMID:20061580
- rps12: located in, HDA PMID:20061580
- PTAC4: located in, HDA PMID:12766230
- AT2G22230 (Thioesterase superfamily protein): located in, HDA PMID:20061580
- ENH1: located in, HDA PMID:20061580
- TLP18.3: located in, HDA PMID:20061580
- LHCB4.1: located in, HDA PMID:20061580
- AT2G31040: is active in, IDA PMID:36250886 | located in, IDA PMID:24664203
- PnsB1: located in, HDA PMID:20061580
- AT2G37220: located in, HDA PMID:20061580
- FTSZ2-2: located in, HDA PMID:20061580
- PSAH2: located in, HDA PMID:20061580
- GLB1: located in, HDA PMID:20061580
- ALB3: located in, HDA PMID:20061580
- AT1G64150: located in, IDA PMID:30169890
- LHB1B1: located in, HDA PMID:20061580
- PTAC5: located in, HDA PMID:20061580
- FNR2: located in, HDA PMID:20061580
- ATPD: located in, HDA PMID:20061580
- AT2G35490: located in, HDA PMID:20061580
- AT5G53490: located in, HDA PMID:20061580
- AT2G42130: located in, HDA PMID:20061580
- SHM1: located in, HDA PMID:20061580
- AT5G59400: located in, IDA PMID:34168134
- AT1G74470 (Pyridine nucleotide-disulfide oxidoreductase family protein): located in, HDA PMID:20061580
- LP1: located in, HDA PMID:20061580
- DIT2.1: located in, HDA PMID:20061580
- PSBY: is active in, IBA
- ZKT: located in, HDA PMID:20061580
- CDF1: located in, IDA PMID:25901327
- DiT1: located in, HDA PMID:20061580
- PGR5-LIKE A: located in, HDA PMID:20061580
- AT2G43560 (FKBP-like peptidyl-prolyl cis-trans isomerase family protein): located in, HDA PMID:20061580
- NDC1: located in, HDA PMID:20061580
- psbL: located in, HDA PMID:20061580
- EMB3113: located in, HDA PMID:20061580
- AT2G21960: located in, HDA PMID:20061580
- AT1G14345 (NAD(P)-linked oxidoreductase superfamily protein): located in, HDA PMID:20061580
- AT1G11860: located in, HDA PMID:20061580
- petB (cytochrome b6): located in, HDA PMID:20061580
- AT1G24090: located in, IDA PMID:28939594
- ndhE: located in, HDA PMID:20061580
- PPD6: located in, HDA PMID:20061580; IEA
- AT4G13500: located in, HDA PMID:20061580
- LPA2: located in, HDA PMID:20061580
- LHCA1 (chlorophyll a-b binding protein 6): located in, HDA PMID:20061580
- VAR2: located in, HDA PMID:20061580
- PSI-P: located in, HDA PMID:20061580
- PGR5: located in, IDA PMID:12176323; HDA PMID:20061580
- FTSH8: located in, HDA PMID:20061580
- AT2G44920: is active in, IBA | located in, HDA PMID:20061580
- TL29: located in, HDA PMID:20061580
- SSI2: located in, HDA PMID:20061580
- AT4G28025: located in, HDA PMID:20061580
- psbC: located in, HDA PMID:20061580
- psbD: located in, HDA PMID:20061580
- APE1: located in, HDA PMID:20061580
- EDA3: located in, IDA PMID:27047527
- LHCB4.2: located in, HDA PMID:20061580
- DEG1: located in, HDA PMID:20061580; IDA PMID:9507020; IEA
- EMB1270: located in, IDA PMID:34427970
- PSBQ-2: located in, HDA PMID:20061580
- psbE: located in, HDA PMID:20061580
- AT1G21500: located in, HDA PMID:20061580
- PDS3: located in, HDA PMID:20061580
- TPP: located in, IDA PMID:9422718; IEA
- CP29: located in, HDA PMID:20061580
- AT4G02530: located in, HDA PMID:20061580
- BASS2 (Sodium Bile acid symporter family): located in, HDA PMID:20061580
- atpI: located in, HDA PMID:20061580
- NPQ4: located in, HDA PMID:20061580
- AT5G08050: located in, HDA PMID:20061580
- PSBO1: located in, HDA PMID:20061580
- LHCB2.2: located in, HDA PMID:20061580
- PTAC14 (plastid transcriptionally active 14): is active in, IBA | located in, IDA PMID:22010110; IEA
- AT3G10060: located in, HDA PMID:20061580
- AT1G71500: located in, HDA PMID:20061580
- PSBP-1: located in, IDA PMID:11526245; HDA PMID:20061580; IEA
- PDE334: located in, HDA PMID:20061580
- PSBQA: located in, HDA PMID:20061580
- LHCB3: located in, HDA PMID:20061580
- NdhS: located in, HDA PMID:20061580
- AT3G47070: located in, HDA PMID:20061580
- AT5G14590: located in, HDA PMID:20061580
- RABE1b: located in, HDA PMID:20061580
- PSBO2: located in, HDA PMID:20061580
- PPOX: located in, HDA PMID:20061580
- AT3G15520: located in, HDA PMID:20061580
- AOS (allene oxide synthase): located in, HDA PMID:20061580
- CLPP3: located in, IDA PMID:11278690; IEA
- LHCA3: located in, HDA PMID:20061580
- CLP2: located in, IDA PMID:11278690
- CSP41A: located in, HDA PMID:20061580
- TAPX: located in, HDA PMID:20061580
- Pnsl5: located in, HDA PMID:20061580
- RbcX1: located in, IDA PMID:21922322
- CcdA: located in, IDA PMID:20214498
- petD (cytochrome b6/f complex subunit IV): located in, HDA PMID:20061580
- rpoA: located in, HDA PMID:20061580
- AT3G08920: located in, HDA PMID:20061580
- psaA: located in, HDA PMID:20061580
- YCF37 (homolog of Synechocystis YCF37): located in, HDA PMID:20061580
- SPPA: located in, HDA PMID:20061580
- VAR1: located in, HDA PMID:20061580
- PSAL: located in, HDA PMID:20061580
- CPFTSY: located in, NAS PMID:10636840
- LHB1B2: located in, HDA PMID:20061580
- PSAG: located in, HDA PMID:20061580
- FBA1: located in, HDA PMID:20061580
- TRXF1: located in, HDA PMID:20061580
- AT3G61680 (alpha/beta-Hydrolases superfamily protein): is active in, IBA | located in, IDA PMID:28687655
- ATPC1: located in, HDA PMID:20061580
- LHCB4.3: located in, HDA PMID:20061580
- AT4G01150: located in, HDA PMID:20061580
- PSAE-2: located in, HDA PMID:20061580
- FIB4: located in, HDA PMID:20061580
- PRXQ: located in, HDA PMID:20061580
- APE2: located in, HDA PMID:20061580
- PORA: located in, HDA PMID:20061580
- TAAC: is active in, IDA PMID:23085732
- AT5G38520: located in, HDA PMID:20061580; IDA PMID:27920339
- AT5G24490: located in, HDA PMID:20061580
- AT5G10160: located in, HDA PMID:20061580
- atpE: located in, HDA PMID:20061580
- AT5G35170 (adenylate kinase family protein): located in, HDA PMID:20061580
- HTB9: located in, HDA PMID:20061580
- VTE1: located in, HDA PMID:20061580
- AT2G17630: located in, HDA PMID:20061580
- DRT112: located in, HDA PMID:20061580
- FNR1: located in, HDA PMID:20061580
- FTSH1: located in, HDA PMID:20061580
- PDE345: located in, HDA PMID:20061580
- GHS1: located in, HDA PMID:20061580
- LHCB5: located in, HDA PMID:20061580
- LHCB6: located in, HDA PMID:20061580
- PnsL2: located in, IDA PMID:20430763
- CAB3: located in, HDA PMID:20061580
- PSBR: located in, HDA PMID:20061580
- AT1G77090: located in, HDA PMID:20061580; IEA
- PnsL3: located in, HDA PMID:20061580; IDA PMID:20430763
- atpH: located in, HDA PMID:20061580
- PSAH-1: located in, HDA PMID:20061580
- ALB1: located in, HDA PMID:20061580
- atpB (ATP synthase CF1 beta subunit): located in, HDA PMID:20061580
- AT5G19940: located in, HDA PMID:20061580
- AT4G37920: located in, IDA PMID:34956248
- psbB: located in, HDA PMID:20061580

Genes annotated directly: located in, IEA (22):
- AT1G44000 (STAY-GREEN-like protein)
- AT1G74070 (Cyclophilin-like peptidyl-prolyl cis-trans isomerase family protein)
- AT1G76450 (Photosystem II reaction center PsbP family protein)
- AT2G28605 (Photosystem II reaction center PsbP family protein)
- AT3G05410 (Photosystem II reaction center PsbP family protein)
- AT3G26080 (plastid-lipid associated protein PAP / fibrillin family protein)
- AT3G63540 (thylakoid lumenal protein (Mog1/PsbP/DUF1795-like photosystem II reaction center PsbP family protein))
- AT4G00030 (Plastid-lipid associated protein PAP / fibrillin family protein)
- AT5G27390 (tagatose-6-phosphate ketose/aldose isomerase, putative (Mog1/PsbP/DUF1795-like photosystem II reaction center PsbP family protein))
- AT5G42310 (Pentatricopeptide repeat (PPR-like) superfamily protein)
- clpP (ATP-dependent Clp protease proteolytic subunit)
- CLPP4 (CLP protease P4)
- FSD2 (Fe superoxide dismutase 2)
- FSD3 (Fe superoxide dismutase 3)
- NCLPP7 (nuclear-encoded CLP protease P7)
- PLSP1 (plastidic type i signal peptidase 1)
- Plsp2A (Peptidase S24/S26A/S26B/S26C family protein)
- PnsL1 (PsbP-like protein 2)
- PPD1
- PPD5 (PsbP domain protein (Mog1/PsbP/DUF1795-like photosystem II reaction center PsbP family protein))
- PPL1 (PsbP-like protein 1)
- STN8 (Protein kinase superfamily protein)

Shown not to apply (10):
- WCRKC2 (WCRKC thioredoxin 2): located in, IDA PMID:19259774
- TY1 (thioredoxin Y1): located in, IDA PMID:19259774
- TRXF2 (thioredoxin F2): located in, IDA PMID:19259774
- APR2 (5'adenylylphosphosulfate reductase 2): located in, IDA PMID:19259774
- ACHT1 (atypical CYS HIS rich thioredoxin 1): located in, IDA PMID:19259774
- WCRKC1 (WCRKC thioredoxin 1): located in, IDA PMID:19259774
- THX (thioredoxin X): located in, IDA PMID:19259774
- APR1 (APS reductase 1): located in, IDA PMID:19259774
- CDSP32 (chloroplastic drought-induced stress protein of 32 kD): located in, IDA PMID:19259774
- THM1 (thioredoxin M-type 1): located in, IDA PMID:19259774

Further genes annotated to more specific terms (288):
NIP2, AT1G29310, RSH4, HCF173, AT1G52220, AT2G26500, SECE1, ftsh10, RCA, AT5G28450, FTSH11, AT1G73655, SCO2, GS2, KEA3, CIP111, AT2G34910, RPL12-C, AT1G72640, ATHM2, OEP6, PLAT1, AT3G56010, petG, AT2G36145,
AT4G20190, PGRL1B, ndhI, AT5G42765, ACR12, ELIP1, AT5G08540, AT1G50020, GAPB, AT2G21530, PQL3, CDS4, AT2G22360, psbN, PSAO, AT4G37230, DEG5, AT2G27290, NdhN, AT1G33810, AT1G74640, CA2, FER1, CH1, NdhO,
KCO6, OHP, AT1G49380, ycf3, AT3G10130, RFNR2, PAA2, COR314-TM2, AT5G02160, CB5-E, ndhD, CAO, AT3G53560, NDF5, PAM68, AT3G27110, CRR3, EGY2, PGL34, AT5G52780, NdhL, AT5G16660, CNBT1, AT5G28750, AT2G42975,
AT1G78720, GAPA, AT3G03920, ACD2, ycf4, PSBTN, AT4G19830, AOC2, AT2G01870, ATPC2, YLMG1-1, AT1G78915, CRR6, AT1G80030, AT1G27070, PSRP5, LHCB2.1, AT3G12345, psbF, AT1G54520, COR413IM1, AT3G52230, FKBP13, AT4G38100, ndhC,
CS26, RPL4, ATPQ, AT1G20810, CAB2, AT5G14910, ndhJ, AT2G10940, AT3G49720, AT2G45290, DAC, NdhM, ndhB, LIL3:2, AT5G37360, AT5G13410, NDPK3, CYTC6A, AT5G07020, HCF208, NdhU, emb1211, EMB3123, AT4G39960, AT4G13200,
petN, PSRP3/1, PnsB4, EMB3126, AT3G57680, AT5G18180, FC1, LHCB2.3, FZL, SCY1, AT3G46610, psbT, RPE, AT1G06690, NCED2, AT1G54500, AT3G02450, EMB3144, TRX-M4, AT2G24020, AT3G26580, AT5G42070, LTO1, ccsA, SCY2,
RFNR1, AT2G25625, MAPR3, NCED6, PHT4;1, PSBW, ndhK, AOC1, AT4G23900, AT1G76570, AT2G21160, AT3G07700, psaI, AT3G09490, NCED5, ROC4, AT4G35840, PSB28, IM, ndhA, AT3G25480, SEP2, CCB1, ftsh3, GDC1,
RPL12-A, AT3G51510, AT5G19390, NYC1, PSRP2, Tic20-V, petL, AT4G13010, ZIP6, AT1G22700, CCL, CLPC1, AT1G51400, ftsh9, AT4G24930, CLC-E, AT3G15640, RBCS1A, AT5G52970, ALB4, STN7, AT2G45870, AT2G17972, PnsB5, AT5G51540,
rbcL, CPN20, AT4G23895, TSA1, AT5G23890, psbK, EMB3119, AT1G71480, OCT4, LON4, CCB3, AT1G73885, FTSH12, ZIP4, ELIP2, psbM, NCED3, AT1G65080, CHL, AT2G45180, AT3G53470, YLMG1-2, IRT3, DEG11, AT2G34250,
AT4G17740, AT3G09050, PRK, FTSH6, CEST, PnsB3, GPX1, ftsh7, AT3G23840, ndhG, AT2G29180, psbJ, LPA1, AT1G16790, PPH, PETE1, AT1G18170, Lhca6, psbZ, AGY1, YLMG2, LPA19, GGR, psbI, NIP1,
NdhT, RBP31, ACA4, AT3G15110, Lhca5, PSBX, AT4G26555, AT5G44660, AT3G60370, AT1G42960, NYE1, PDE329, CA1, AT2G43630, LOX2, PnsL4, LIL3:1, FTSZ1-1, TIC40, CDS5, COX6B, SEP1, AT5G46390, emb2458, CCB4,
AT1G64510, AT1G73110, ndhF, PTAC3, APG2, ACR11, AT3G61320, DEG2, psaJ, FC2, NOL, DL1, AT4G11910

Identifier: GO:0009534
Parent terms: is a plastid thylakoid; part of chloroplast
Child terms with annotated genes: granal stacked thylakoid (3); chloroplast stromal thylakoid (12); chloroplast thylakoid membrane (441); chloroplast thylakoid lumen (66)
